# Plasmodium falciparum malaria

Organism: Homo sapiens
Source: Rat Genome Database disease ontology annotations
Evidence codes: EXP inferred from experiment; IAGP association of genotype and phenotype; IEP expression pattern

A malaria described as a severe form of the disease caused by a parasite Plasmodium falciparum, which is marked by irrregular recurrence of paroxysms and prolonged or continuous fever.

Genes annotated directly (18):
- TNF (tumor necrosis factor): severity, IEP PMID:1984482
- GSTP1 (glutathione S-transferase pi 1): severity, IAGP PMID:19635899
- FCGR2A (Fc gamma receptor IIa): severity, IAGP PMID:18194515
- MBL2 (mannose binding lectin 2): susceptibility, IAGP PMID:18396436
- ABO (ABO, alpha 1-3-N-acetylgalactosaminyltransferase and alpha 1-3-galactosyltransferase): susceptibility, IAGP PMID:18003641
- G6PD (glucose-6-phosphate dehydrogenase): severity, IAGP PMID:24943486
- ADAMTS13 (ADAM metallopeptidase with thrombospondin type 1 motif 13): IEP PMID:20062916
- CYP2C19 (cytochrome P450 family 2 subfamily C member 19): treatment, IAGP PMID:10471063
- CLEC11A (C-type lectin domain containing 11A): EXP from CTD PMID:19884328
- IL13 (interleukin 13): IEP PMID:21985368
- HBB (hemoglobin subunit beta): EXP from CTD PMID:20305663
- CR1 (complement C3b/C4b receptor 1 (Knops blood group)): EXP from CTD PMID:11724985
- HP (haptoglobin): severity, IAGP PMID:24478401
- CAST (calpastatin): IEP PMID:17359359
- CCL4 (C-C motif chemokine ligand 4): IEP PMID:15972509
- FAS (Fas cell surface death receptor): EXP from CTD PMID:21625619
- BSG (basigin (Ok blood group)): EXP from CTD PMID:22080952
- HLA-DQB1 (major histocompatibility complex, class II, DQ beta 1): susceptibility, IAGP PMID:11076705

Further genes annotated to more specific terms (2):
IL10, MIR146A

Identifier: DOID:14067
Synonyms: falciparum malaria; malaria fever, subtertian; malignant tertian fever
Parent terms: is a malaria
Child terms with annotated genes: Pregnancy-associated Malaria (2)
